Gene set: disrupting
Species: Homo sapiens
Database: Harmonizome dataset GeneRIF Biological Term Annotations
Set type: biological term
Association: gene-biological term associations from literature-supported statements describing functions of genes
Measurement: association by literature curation

Genes (256):
HBG1, MAPK1, PANK2, SOD1, UBASH3A, MYBPC3, CADPS2, IRS2, TLE1, CHRNB4, POU2F1, NFKB1, RALBP1, HIF1A, ISG15, BACH1, CXCL10, ACTA1, BRIP1, PPP2R5C, RXRA, TLR3, TP63, MYT1L, SYN1,
BAD, CRBN, BCL6, GNAS, TBK1, MAP2K7, BCL2, DRC1, MDM4, MAOA, PAGE4, CDX2, RACK1, RYR1, THRB, PPIE, SLC48A1, FANCF, DES, CLDN4, PCLO, BCL2L11, F7, BCL2L1, TBX3,
DISC1, MYLK, THRA, PCDH8, CYP1A1, DAXX, PRL, EGR1, PTPN11, CCN2, BMPR1B, SUV39H1, SERPINE1, GRB10, FCN3, ADAR, NRXN1, INHBA, NRG1, CSF3R, ITGA5, TTK, MAP2K1, TP53, DICER1,
MIR30B, ASXL1, PF4, EZH2, VIM, MAP4K4, TIGIT, PAX5, KRAS, BECN1, MMP2, JUN, TAX1BP1, BRAP, LEP, ERG, PTGES3, IL13, NPM1, GLRA1, MSX2, SNCA, MTOR, HFE, NR1I2,
RASSF1, MAPK3, SHOC2, ACTA2, SKI, NOTCH1, BRAF, CDC25B, USP7, VAPB, DDX3X, KCNQ2, MET, TERT, ULK1, CDK2, E2F1, NFE2L2, PRLR, WAS, TRAF1, BAK1, CD47, RAD50, LRP6,
ARSA, INSR, IKBKB, VEGFA, NAA10, MUC16, STING1, MIR182, PTPN1, CXCL12, CDH5, CRHR2, TBX2, CTNNB1, RIGI, IL1B, ATR, HGF, MAPT, PMM2, PIAS4, THBS1, CASP3, ESR2, RHO,
TUBB1, MCL1, CHD7, BAG3, PIK3CB, PXDN, BIRC5, RALA, RUNX1, IRF3, BUB1B, IL4, IL6, MIR125A, ARHGAP26, POT1, RAE1, SCRIB, DEFA5, DOT1L, RAF1, SQSTM1, MAP3K7, HLA-DRA, ICOSLG,
PHC3, TBXA2R, HNRNPU, ANGPT2, NCOA1, CHRNA3, GNLY, CFTR, CSNK1A1, MAP3K11, MLLT10, TNFAIP3, KRT9, PRB2, IL12RB2, NR2E3, SHANK3, BTG3, CD226, PRICKLE1, RPA2, BAX, KMT2A, MSX1, PTPRC,
NF2, F10, HIVEP3, MAVS, KCNH2, TNF, XAF1, IAPP, ADORA2A, ADORA3, PRKCE, RAPSN, PPARG, CA9, PTPN4, ZCCHC7, EYS, BIN1, HSP90AA1, ITGB3, MIR183, CRB1, ACO2, CXCR4, TGFB1,
LRP5, TSG101, MMP9, FRG1BP, IFNG, AR, NLK, MPZ, PAG1, PNP, RSF1, SCN1B, L1CAM, TRAF4, MIR573, BID, CCAR2, ERBIN, NEDD8, HSPA1A, FLT1, IFIT3, CCL22, CRYAA, HDAC1,
APP, APEX1, KDR, TDG, CDK5, MDM2
